# desmosome

Organism: Canis lupus familiaris
Source: Gene Ontology annotations
Aspect: cellular component
Evidence codes: IBA biological aspect of ancestor; IDA direct assay; IEA electronic annotation; ISS sequence or structural similarity

A cell-cell junction in which: on the cytoplasmic surface of each interacting plasma membrane is a dense plaque composed of a mixture of intracellular anchor proteins; a bundle of keratin intermediate filaments is attached to the surface of each plaque; transmembrane adhesion proteins of the cadherin family bind to the plaques and interact through their extracellular domains to hold the adjacent membranes together by a Ca2+-dependent mechanism.

Genes annotated directly (3):
- CDH1 (cadherin 1): located in, IEA; ISS
- DSG1 (desmoglein 1): is active in, IBA | located in, IEA; ISS
- PNN (pinin, desmosome associated protein): located in, IDA PMID:8922384; IEA

Genes annotated directly: located in, IEA (15):
CDH4, PKP1, KAZN, POF1B, JAM3, CDH2, DSP, KLHL24, LOC489647, EVPL, PERP, PKP4, PKP3, PKP2, PPL

Genes annotated directly: is active in, IBA | located in, IEA (5):
DSC2, DSG3, DSG4, DSG2, DSC3

Identifier: GO:0030057
Synonyms: macula adherens; spot desmosome
Parent terms: is a cell-cell junction
